# ZNF432 (zinc finger protein 432)

Organism: Homo sapiens
Source: ChEA3 tissue library, heart
Content: genes co-expressed with the factor in samples of this tissue

Co-expressed genes (300):
ZNF12, VPS54, RBAK, ZDHHC17, ARHGAP12, ATF2, CAPN7, ZNF615, NBN, THUMPD1, KRIT1, MLH3, ZNF17, ZFYVE16, THAP12, CCNT2, SCAF11, ZNF542P, PJA2, IFT88, KBTBD2, PIK3R4, ZNF33A, ZNF84, EFCAB7,
MAPK8, WDR48, EIF2A, CGGBP1, MSANTD4, MAP3K2, SMAD5, PEX13, ZCCHC4, NEK1, IBTK, CMTR2, COG3, MAP3K7, ZMYM5, GPALPP1, SMC5, AGGF1, ZNF329, ELMOD2, OXR1, ZNF594, NHLRC3, RUFY3, SCYL3,
ATP11B, ZNF510, ODR4, SWT1, EPC2, YIPF6, ZFP28, AP5M1, SLC30A6, ARFGEF1, RSPH3, RYK, TBC1D12, GUF1, PPP4R3A, XIAP, KMT5B, ZNF776, USP8, PRPF39, ZFR, STAM2, YOD1, PALS1, MAP4K3,
ZNF559, SUZ12, SEPSECS, GPATCH11, ZNF548, TRNT1, ICE2, AASDH, DZIP3, MTMR9, NADK2, ZNF527, CFAP418, RNF170, MAN1A2, STXBP3, APC, TOMM70, SIKE1, TOP2B, ICE1, SLK, VPS35, ZNF480, OSBPL8,
MKLN1, ESCO1, RNF19A, UFL1, ZNF518B, PIK3CA, UTP14C, SP4, ZNF304, SETDB2, STX7, NEDD1, TPP2, ZNF616, BMPR1A, ZNF836, ZNF502, NAA35, ZBTB1, MTRF1, URI1, ZNF606, ZNF230, SF3B1, NUFIP2,
ARL14EP, ASTE1, UIMC1, TMEM106B, PRELID3B, EXOC1, STAG1, GNPDA2, LRRC40, LRPPRC, ARMC8, ZNF880, ABRAXAS2, SRBD1, ERGIC2, RBM27, ARMCX5, ZNF224, EXOC5, BLZF1, NPHP3, ZNF180, ZNF654, ZSCAN26, YME1L1,
SNX13, BLOC1S5, ELF2, ZNF501, FPGT, MINDY3, RRP15, ZNF181, IREB2, AEBP2, KIAA1143, GOPC, MIA3, CAMSAP2, PKN2, HBP1, DDHD2, ZHX1, ZBTB44, PRP4K, ZNF226, SPAG9, ZNF644, STT3B, CENPC,
FBXO34, GCFC2, PDIK1L, RLF, ITCH, LNX2, ANGEL2, LZIC, ZFP37, CEPT1, ATL2, ZFP62, ZNF271P, MED7, TRPM7, ZBTB41, LAMTOR3, AP3M2, PIK3C3, PIBF1, RBM26, ULK2, MED23, RP11-382A20.3, QRSL1,
ARL6, ARL5A, ZBTB6, WDR5B, TRAPPC8, SPG11, ZNF823, SETX, KLHDC10, COG6, TMED8, TENT2, SENP7, MORC3, FAM135A, KBTBD7, TADA2A, FNIP1, UBR1, RP11-437B10.1, GPBP1, RP11-213G2.3, ARID4B, CEP162, DNAJC18,
ZNF577, APPL1, NBAS, IPO7, ATG5, ZNF585B, SUDS3, DDX59, WWC2, ZNF841, DCAF10, KLF12, ZBED8L, CACUL1, ABCD3, ACTR8, CEP70, TMEM192, CUL2, CASD1, VEZT, DCTN4, HECTD1, TAPT1, QTMAN,
ACTR6, RSBN1, SECISBP2L, FCHO2, LRP6, BBX, KLHL9, PRORP, LYRM2, BDP1, RPS6KC1, ZNF426, SCFD1, PDS5B, STK3, TLK1, AFG1L, CLPX, ZBTB26, SLC35F5, NCBP1, BLTP3B, KIAA1586, ATF7IP, POLR2B,
PNPLA8, LANCL1, ZNF614, TMEM170B, TRMT11, WDR35, SEC24B, DNAJC21, NUDT21, PSMC6, PLEKHF2, U2SURP, PLCB4, ETNK1, LRCH1, ZNF507, USP16, MAGI3, HCFC2, WTAP, MANEA, ZNF14, FKTN, CLK4, RANBP2
